Organism: Homo sapiens
Source: Harmonizome dataset GO Biological Process Annotations 2023
Set type: biological process
Association: gene-biological process associations from curated gene annotations
Measurement: association by literature curation

Genes (8):
- JMJD6 (jumonji domain containing 6, arginine demethylase and lysine hydroxylase)
- P3H3 (prolyl 3-hydroxylase 3)
- P3H4 (prolyl 3-hydroxylase family member 4 (inactive))
- PLOD1 (procollagen-lysine,2-oxoglutarate 5-dioxygenase 1)
- PLOD2 (procollagen-lysine,2-oxoglutarate 5-dioxygenase 2)
- PLOD3 (procollagen-lysine,2-oxoglutarate 5-dioxygenase 3)
- VIPAS39 (VPS33B interacting protein, apical-basolateral polarity regulator, spe-39 homolog)
- VPS33B (VPS33B late endosome and lysosome associated)

Gene set: peptidyl-lysine hydroxylation
The hydroxylation of peptidyl-lysine to form peptidyl-hydroxylysine. (Gene Ontology, GO_0017185)
Link: http://amigo.geneontology.org/amigo/term/GO_0017185
